Set: PMC5531683-ppat.1006508.s006.xlsx-cluster Vs KSHV up-Unnamed 18
Species: Homo sapiens
Database: Enrichr library Rummagene signatures
Study: PMC5531683
Set type: gene sets mined from supplementary tables of open-access papers
Resource: https://rummagene.com/

Labelled up (255):
ABL1, ADAM9, ADH5, AK9, AKAP1, AKAP6, APBA1, APLP2, ARHGAP42, ARHGAP5, ATOX1, ATP13A3, ATP5F1E, ATP5F1EP2, ATP6AP1, ATP6V0D2, ATP6V0E2, BAALC, BLTP3B, CADM1, CALB2, CAMSAP1, CAPZB, CCDC18, CCN2,
CD24, CD27, CDH4, CDH8, CDRT4, CENATAC, CEP295, CFAP126, CFL2, CLEC2D, CNN3, CNTF, COCH, COL5A2, CSRP1, CUL4A, DCBLD2, DCTN5, DENND3, DENND6A, DLGAP1, DPP3, DPP4, DPY19L3, DPYD,
DR1, DUOX1, ECI2, EDRF1, EGFLAM, EPHA1, ERO1A, EXD2, FAAP20, FAM151B, FBH1, FBXL22, FMR1, FOXC2, FRMD4A, G3BP1, GCLC, GCOM1, GMEB2, GNAS, GNG5, GNG5B, GOPC, GPHN, GRAP2,
HAND2, HEBP1, HECW1, HEPHL1, HERPUD1, HIF1A, HMGA2, HOATZ, HTR2B, IL6, ITGA6, ITGB1, JAK1, KCNMB2, KLC1, KLF6, L3MBTL2, LBX1, LDLRAD4, LIN37, LMAN2L, LMO1, LRP1, LRRC75A, LY6E,
LYPLAL1, MAP3K4, MATR3, MCPH1, MDGA1, MMADHC, MNT, MOCOS, MOSMO, MUC20, MVD, MYG1, MYO1D, MYO1G, MYZAP, NABP1, NDST1, NEK11, NEXN, NIPA1, NLGN4X, NLGN4Y, NNT, NQO2, NSMCE2,
NSUN2, OR2A1, OR2A42, OTUD6B, PANX1, PAQR9, PARD3, PAX8, PCGF3, PDCD6, PDE7B, PDIA5, PDK1, PDLIM5, PELI3, PER3, PFDN5, PGAP4, POFUT2, POLR2M, PPA1, PPFIA1, PPP1R14B, PRELID3B, PRICKLE1,
PRKAG3, PRKCZ, PSD3, PSMD1, PTDSS2, PTPRG, RAB18, RABL2A, RABL2B, RALY, RCAN3, RERE, RPH3AL, RPP14, RSBN1L, RUNX1, SACK1A, SEC24B, SH3TC2, SHF, SLC12A2, SLC16A1, SLC25A21, SLC25A5, SLC2A1,
SLC33A1, SLC35G2, SLC44A3, SLC46A1, SLC8A1, SLC9A7, SPRY4, STEAP1, STEAP1B, STX17, STXBP5, SV2C, SVIL, TAOK1, TAS2R41, TAS2R60, THSD7A, TMED5, TMEM108, TMX2, TNKS2, TNPO1, TPD52L2, TSN, TTC19,
TTC28, TVP23B, TVP23C, TVP23C-CDRT4, TXNRD1, UPK1A, UPRT, USP17L1, USP17L10, USP17L11, USP17L12, USP17L13, USP17L15, USP17L17, USP17L18, USP17L19, USP17L2, USP17L20, USP17L21, USP17L22, USP17L24, USP17L25, USP17L26, USP17L27, USP17L28,
USP17L29, USP17L3, USP17L30, USP17L4, USP17L5, USP17L6P, USP17L7, USP17L8, USP24, USP3, UTY, VAMP7, WAC, WDR81, XAF1, XKR6, XPC, XRRA1, YWHAZ, ZBED3, ZBED5, ZBTB1, ZFP91, ZNF23, ZNF248,
ZNF275, ZNF582, ZNFX1, ZRANB2, ZSWIM7
